Organism: Homo sapiens
Source: Enrichr library Orphanet Augmented 2021
Set type: genes associated with a disease
Resource: http://www.orphadata.org/

Genes (101):
FTO, TRMT9B, FUT2, ERN2, SNTN, MOG, NANOG, PPIL6, PLEKHA5, NWD1, PTPRZ1, ZNF8, INTU, SOX2, CFAP54, GRM7, CFAP107, ASB3, LGI1, CHST9, ATCAY, DDX25, HOATZ, RNFT2, VWA3B,
TYRO3, MAGI2, PCDHA4, SLCO1A2, EFHC1, AC005281, CCDC40, NPHP1, FBXL2, DNAAF1, MOBP, MIPOL1, CHRNA7, MGAT4C, CFAP263, ATXN3, LRRC49, B3GALT5, DCDC1, TMEM212, FZD3, STPG1, RGMA, ADCY2, ABI2,
NEK5, HAP1, ZBTB8B, PCYT1B, ZBBX, GPM6B, OPHN1, ANKRD45, CCDC160, PLEKHH1, DNAH9, CACNA1A, SPATA17, FAM227A, FRRS1L, ITGB8, ST8SIA5, KIAA2012, APOBEC4, GPR37L1, CFAP221, CIMIP5, CFAP74, ACBD7, ATP10B,
DYDC2, RND2, COL9A1, ASTN2, AGBL4, DNAL1, FAM216B, CHST6, STK33, SHISA9, KIF6, ACSBG1, TTYH1, SRGAP3, NOPCHAP1, TSPAN19, SPIRE2, SLC44A3-AS1, TMEM231, C2orf81, DNAH7, XKR4, FAM221A, HYDIN, DNAH2,
LRRC74B

Gene list: Macular corneal dystrophy ORPHA:98969
